Set: MP_ABNORMAL_B_CELL_PHYSIOLOGY
Species: Mus musculus
Database: MSigDB 2026.2.Mm, Mammalian Phenotype Ontology
Description: any functional anomaly of lymphocytes that expresses membrane-bound antibody, and differentiate into antibody-secreting plasma cells and memory cells upon interaction with antigen; B cells are the primary lymphocyte responsible for humoral immunity, and are most effective against extracellular pathogens
Exact source: MP:0002459

Members (596):
Dck, Prkcb, Cd28, Ccr4, Cd86, Dock10, Cd22, Itpkb, C9orf72, Lgals3, Cd37, Mdc1, Pstpip2, Blnk, Pou2af1, Bach2, Cd79a, Mtss1, Avpr1a, Cd1d1, Tlr1, Tbk1, Foxp1, Fam210b, Ltbr,
Lyn, Npy1r, Nlrp10, Ifitm1, Slpi, Nos2, Inca1, Myo1g, Tnfrsf1a, Sphk2, Bcl6, Nfkbie, Spns2, Bmal1, Nipal3, Zc3h12c, Dok3, Tcirg1, Mmp25, Selp, Tnfrsf13c, Il33, Pdcd1lg2, Icosl, Foxn1,
Pgap3, Il1rl1, Cxcl12, Fam72a, Scgb1a1, Ptprcap, Lat, Il6, Clta, Gnai2, Il6st, Lepr, Jchain, Ifit2, Fcrla, Hrh4, Nfkb2, Tlr2, Bst1, Mybl1, Mysm1, Elf1, Bhlhe40, Mir150, Ro60,
Ip6k2, Dbnl, Irf4, Dock8, Rnf8, Ch25h, Hells, Ecm1, Rbm4, C1qtnf3, Exo1, Elmo1, Chrna7, Mtmr4, Bcl2l11, Zc3h12a, Tyk2, S1pr3, Btk, Esr1, Tnfrsf21, Ikbkb, Rfx5, Slfn2, S1pr2,
Gba1, Il25, Tnfsf10, Kprp, Il4, Bcl3, Tbx21, Shld1, Ighg1, Xbp1, Mlh1, Ccr6, Rabgef1, Def6, Swap70, Cd209a, Cd180, Ptgs2, Trp53bp1, Pld4, Prkcd, Atp11c, Pnp, Ptgdr2, Nod2,
Ccl28, Casp2, Cd69, Irf2, Tlr3, Itgb3, Lilrb4a, Dok1, Cd40, Ighe, Il2, Ighd, Hax1, Cxcr2, Sppl2a, Cd19, Atm, Cd53, Efs, Jak1, Map3k14, Dock2, Gimap5, Il17f, C1qtnf6,
Rag1, Ccr1, Faim, Nedd4, Lrrc8a, Sytl1, Fli1, Rela, Akap13, Zfp318, Il2rb, Fnip1, Cmah, Nedd9, Cd59a, Lbr, Il10, Pomt1, Cyp7b1, Gadd45a, Blm, Sh2d3c, Lgals2, Il17rb, Rasgrp1,
Nr4a1, Ly86, Il4ra, Riox2, Sh2b3, Tradd, Ftx, Skap2, Spi1, Fkbp11, Aicda, Rc3h1, Cyp19a1, Fcamr, Cd4, Syk, Gcnt3, Bmi1, Mir155, Rgs13, Ccdc171, Lgals9, Atf3, Abl1, Ccr7,
Tlr4, Retnlb, H2-Oa, Nhej1, Fcmr, Itgb2, Sema4d, Tnfaip8l2, Map4k3, Ms4a1, Fcrlb, Il5, Itga4, Ighg2c, Chrnb2, Il1r1, Arid3a, B4galt1, Cd274, Ccr5, Id3, Chrna4, Pla2g10, Dsg3, Irf8,
Ruvbl2, Hexb, Dusp22, Ikzf1, Pms2, Cxcr4, Ctse, Hsd17b11, St6galnac2, Cxcl10, Hoxc4, Tmem79, Rras2, Rxfp2, Bub1b, Ifngr1, Dlk1, H2ax, Sesn1, Nup98, Samsn1, Havcr1, Mir148a, Pvr, Sac3d1,
Tyrobp, Nfkbid, Pip4k2c, Il15, Il21, Gpr15lg, Tmem234, Diaph1, Vav2, Itfg2, Crtc1, Man2a1, AA467197, Hdac6, Prap1, Rhbdf2, Pirb, Arhgdib, Parp14, Pigr, Usp12, Cd40lg, Cyld, Was, Il13ra2,
Pou2f2, Inpp5d, Cd72, Il17a, Il10ra, Gimap1, Gon4l, Pfdn1, Glt8d2, Map4k5, Plcl2, Arhgef1, Malt1, Galnt1, Fcer1g, Cd83, Gpr183, Msh6, Arhgef4, Cd74, Hcls1, Btn2a2, Sh2b2, Ggta1, Son,
Vav1, Ifih1, Dapp1, Il13, Nfil3, Arhgef6, Siglec1, Tg, Dkk3, Cd3e, Ptprc, Ptpn22, Ercc6l2, Peli1, Scarf1, Lck, Ets1, Dll1, Fpr2, Traf3, Magt1, Sh2d1a, Clec4e, Mgat5b, Tnfrsf9,
Ly96, Il2rg, Polq, Cebpb, Ripk2, Tslp, Pik3ap1, Rarres1, Stat6, Sash3, Fcgrt, B2m, Ccl2, S1pr1, Stk4, Cd207, Ifnar1, Micu1, Ebf1, Myc, Sirt1, Ercc1, C3ar1, Adgrg3, Clec4d,
Otud7b, Rftn1, Cd209b, Sting1, Ciita, Cdh17, Lama2, Cr2, Gapt, Prps2, Ppm1d, Cd36, Bcl2, Ly6a, Spib, Ccr2, Ltb, Fasl, B3gnt5, Polh, Sh3bp2, Pitx3, Cd81, Il21r, Tent5c,
Rgs1, Ifnar2, Nfat5, Pttg1, Smc6, Spta1, Rel, Dsg4, Card11, Pawr, F2rl1, Dbr1, Polb, Reg3g, Lmbr1l, Stat1, Niban3, Sfn, Adcy9, Cdkn1a, Sema4b, Rnf128, Trip10, Rsad2, Lair1,
Rragc, Hsd17b14, Nfe2l2, Polm, Bank1, Hrh1, Relb, Enpp3, Tank, Sharpin, Orai1, Cabin1, Mr1, Rassf5, Bcl10, Msh2, Dusp4, Tlr9, Cacnb4, Blk, Fcgr2b, Btla, Xrcc5, Cxcl13, Fcer2a,
Prkcq, Igha, Unc93b1, Ighm, Timd4, Rora, Mtor, Copg1, Pdcd1, Tirap, Mavs, Zfyve16, Il13ra1, Ncoa3, Lpar2, Ccr10, Fus, Col17a1, Nfatc1, Terc, Dtx1, Rcc1l, Igkc, Ptpn6, Trex1,
Il5ra, Hmgn5, Rac2, Batf, Tnfrsf13b, Abcb1a, Icos, Nfkbia, Psmb10, Apoe, Hr, Cd8b1, Pik3c2a, Prkdc, Clptm1l, Runx3, Rorc, Tnfsf13b, Nfatc2, Plpp6, Bbs4, Foxp3, Tnfsf15, Tlr8, Zscan10,
Bbx, Dhrs4, Tnfsf13, Pkn1, Ticam1, Cxcl9, Tarm1, Gabpb2, Bmf, Irf1, Smad7, Elf4, Lax1, Sdc1, Efhd2, Pik3r1, Gt(ROSA)26Sor, Fcgr1, Aplf, Ctss, Tlr7, Chuk, Ppia, Itk, Cd300c2,
Nfkbiz, Ash1l, Traf6, Ccnd3, Fyn, Mfng, Clec4a2, Mvk, Vsir, Lpxn, Vipr2, Rag2, Nfkb1, Marchf1, Plcg2, Ifngr2, H2-Ab1, Klra8, Pycard, Rasgrp3, Mag, Chi3l1, Ube2n, Rif1, Cd80,
Uxs1, Il2ra, Lig4, Pik3cd, Flg, Birc3, Mxd1, Tbc1d10c, Bad, Rnf168, Il31ra, Ifng, Grhl3, Mbl1, Traf5, Apobec3, Ltb4r1, Fas, Cd84, Mark2, Zeb1, Cd6, Pik3cg, Igll1, Jak3,
Rhog, Tdrd3, Xrcc6, Tnip1, Siglecg, Lta, Asf1b, Pparg, Ung, Cd209d, Mmp9, Map3k8, Smad3, Prkd2, Metrnl, Nlrp6, Gmfg, Crlf2, Tnf, Fgl2, Nudcd3, Pax5, Il12rb2, Traf3ip2, Gpr132,
Lcp2, Cyren, Retnla, Zfp760, Nlrp1a, Tmem219, Ikzf3, Zfp574, Cd79b, Irak4, Zap70, Mre11a, Myd88, Dclre1c, Tnfrsf11b, Rcan1, Grk6, Madcam1, Flt3l, Wipf1, Il23a
